# Bardet-Biedl syndrome 1

Organism: Homo sapiens
Source: GenCC gene-disease validity submissions

Genes (1):
- BBS1 (Bardet-Biedl syndrome 1): definitive (autosomal recessive, Ambry Genetics); strong (autosomal recessive, Genomics England PanelApp); strong (autosomal recessive, Labcorp Genetics (formerly Invitae)) PMID:10577921 PMID:10577922; definitive (autosomal recessive, Myriad Women's Health); 3 more

Shown not to apply (1):
- CCDC28B (coiled-coil domain containing 28B): no known disease relationship (autosomal recessive, Ambry Genetics)

Identifier: MONDO:0008854
